regulation of response to wounding
Mus musculus, Gene Ontology annotations

Any process that modulates the frequency, rate or extent of response to wounding.

Identifier: GO:1903034
Synonyms: regulation of physiological response to wounding
Parent terms: is a regulation of response to stress
Regulates: regulates response to wounding
Child terms with annotated genes: regulation of axon regeneration (39); regulation of wound healing (138); regulation of inflammatory response to wounding (14); negative regulation of response to wounding (94); positive regulation of response to wounding (88)
Aspect: biological process
Evidence codes: IMP mutant phenotype

Genes annotated directly (1):
- Il10 (interleukin 10): involved in, IMP PMID:26808574

Further genes annotated to more specific terms (186):
Trpv1, Mdk, Foxc2, Kng2, St3gal4, Il33, Kank1, Ddr2, Hrg, Tnr, Igf1r, Prdx2, Duox1, Srsf6, Ptprs, Psg23, Apoe, Sh2b3, Bdnf, Prkce, Hras, Clec7a, Dsc2, Ccl2, Smoc2,
Vil1, Vtn, Ccn4, Fignl2, Tmx1, Klkb1, Muc16, F12, Grn, Hbegf, Cd36, Pdgfa, Wnt4, Pten, Adamts18, Ptpn6, Gp1ba, Plaur, Git1, Apoh, Adam17, Xylt1, Ano6, Cxcr4, F2,
Fermt2, Tfpi, Prkcd, Slc12a2, Fermt1, Flna, Clasp1, Serpine1, Klf4, Tspan8, Ajap1, Vwf, Tincr, Xbp1, Siglecg, Rtn4rl1, Clasp2, Fga, Fgf2, Reg3a, F7, Kremen1, Myoz1, Duox2, Enpp4,
Cd24a, Anxa2, Angpt1, Insl3, Eppk1, Hif1a, Smad3, Adtrp, Ndel1, Ephb2, Inpp5f, D130043K22Rik, Atp7a, Alox12, Cd9, Vkorc1, Nrg1, Rgma, Pdgfb, Vegfb, Gp5, Pum2, Hpse, Braf, Mylk,
Abhd17a, Fgb, Ntrk3, Ptprf, Rtn4, F11, F2r, Emilin2, Dsg2, Lrp1, Cadm4, Tafa5, Cldn1, Actg1, Rtca, Anxa1, Serpinf2, Extl3, Nfe2l2, Stk24, Pdgfra, Phldb2, Serpinc1, Cldn13, Thbd,
Tmprss6, Stat3, Cav1, Fkbp1b, Ptk2, Tmem97, Scarf1, Mtor, Cldn3, Map2k2, Plat, F3, Arfgef1, Itgb1, Wfdc1, Serpine2, Lrig2, Foxa2, Omg, Rtn4r, Tpsab1, C1qtnf1, Ubash3b, Opn5, Crk,
Thbs1, Dmtn, Alox5, Angpt2, Prkg1, Anxa5, Neo1, Plg, Proc, Kng1, Cldn4, Ptger4, Cpb2, Tnf, F2rl1, Hmgb1, Ptn, Map2k1, Fgg, Plcg1, S100a9, Cers2, Epha4, Rreb1, Ceacam1,
Mmrn1, Cask, Reg3g, Cntf, Tbxa2r, Il17a, Tnfrsf12a, Src, Adra2a, Cd109, Plau
